Organism: Homo sapiens
Source: Probes & Drugs

Targets (5):
- PPO2: biochemical pActivity 7.16
- TYR (tyrosinase): biochemical pActivity 5.94; cellular pActivity 5.94
- PPO3: biochemical pActivity 7.16
- PPO1: biochemical pActivity 7.16
- PPO4: biochemical pActivity 7.16

Compound: GAMMA-THUJAPLICIN
